PMC1779520__F3
Homo sapiens, Harmonizome dataset PFOCR Pathway Figure Associations 2024

Signaling pathways activated by serum and GF treatments (Pathway Figure Optical Character Recognition, )

Study: PMC1779520
Link: https://pfocr.wikipathways.org/figures/PMC1779520__F3.html
Set type: pathway
Association: protein-pathway associations extracted from figures in published literature
Measurement: association by literature curation

Genes (18):
STAT3, ETS1, GRB2, SPRY2, PITPNC1, PIM1, DUSP6, SRC, SOCS3, PTPRO, GADD45B, JUNB, SPRY4, MYC, DUSP5, SOCS5, SOCS2, YWHAG
